Organism: Homo sapiens
Source: miEAA, GO Annotations indirect mature

microRNAs (320):
hsa-let-7a-2-3p, hsa-let-7a-5p, hsa-let-7b-5p, hsa-let-7c-3p, hsa-let-7c-5p, hsa-let-7d-5p, hsa-let-7e-5p, hsa-let-7f-5p, hsa-let-7g-3p, hsa-let-7g-5p, hsa-let-7i-5p, hsa-miR-101-5p, hsa-miR-103a-3p, hsa-miR-106b-5p, hsa-miR-107, hsa-miR-10a-3p, hsa-miR-122-5p, hsa-miR-1229-3p, hsa-miR-125a-3p, hsa-miR-126-5p, hsa-miR-1266-5p, hsa-miR-1271-3p, hsa-miR-1272, hsa-miR-1273h-5p, hsa-miR-1275,
hsa-miR-128-3p, hsa-miR-130a-3p, hsa-miR-130b-3p, hsa-miR-132-3p, hsa-miR-1322, hsa-miR-1324, hsa-miR-136-5p, hsa-miR-143-5p, hsa-miR-149-5p, hsa-miR-155-5p, hsa-miR-17-5p, hsa-miR-181a-5p, hsa-miR-181b-5p, hsa-miR-181c-5p, hsa-miR-181d-5p, hsa-miR-182-5p, hsa-miR-183-5p, hsa-miR-186-5p, hsa-miR-18a-3p, hsa-miR-191-5p, hsa-miR-1911-5p, hsa-miR-192-5p, hsa-miR-193b-3p, hsa-miR-194-3p, hsa-miR-196a-5p,
hsa-miR-197-3p, hsa-miR-202-3p, hsa-miR-202-5p, hsa-miR-20a-5p, hsa-miR-20b-5p, hsa-miR-21-5p, hsa-miR-210-3p, hsa-miR-2115-5p, hsa-miR-212-3p, hsa-miR-215-3p, hsa-miR-215-5p, hsa-miR-216a-3p, hsa-miR-2277-3p, hsa-miR-2355-5p, hsa-miR-25-3p, hsa-miR-26b-5p, hsa-miR-27a-3p, hsa-miR-27b-3p, hsa-miR-27b-5p, hsa-miR-301a-3p, hsa-miR-301b-3p, hsa-miR-302a-5p, hsa-miR-302c-5p, hsa-miR-30b-3p, hsa-miR-30b-5p,
hsa-miR-30c-1-3p, hsa-miR-30c-2-3p, hsa-miR-3121-3p, hsa-miR-3121-5p, hsa-miR-3126-5p, hsa-miR-3135b, hsa-miR-3143, hsa-miR-3147, hsa-miR-3148, hsa-miR-3149, hsa-miR-3162-5p, hsa-miR-3163, hsa-miR-3170, hsa-miR-3183, hsa-miR-3189-5p, hsa-miR-32-5p, hsa-miR-320a-3p, hsa-miR-328-3p, hsa-miR-330-3p, hsa-miR-339-5p, hsa-miR-33b-3p, hsa-miR-340-5p, hsa-miR-342-5p, hsa-miR-34a-5p, hsa-miR-3613-5p,
hsa-miR-3651, hsa-miR-3652, hsa-miR-3662, hsa-miR-3663-5p, hsa-miR-3666, hsa-miR-3670, hsa-miR-3671, hsa-miR-3681-3p, hsa-miR-3689a-3p, hsa-miR-3689b-3p, hsa-miR-3689c, hsa-miR-369-3p, hsa-miR-370-5p, hsa-miR-371a-3p, hsa-miR-371a-5p, hsa-miR-371b-3p, hsa-miR-371b-5p, hsa-miR-372-5p, hsa-miR-373-5p, hsa-miR-382-5p, hsa-miR-383-3p, hsa-miR-383-5p, hsa-miR-3929, hsa-miR-3934-3p, hsa-miR-3934-5p,
hsa-miR-3936, hsa-miR-3943, hsa-miR-3944-5p, hsa-miR-3977, hsa-miR-409-3p, hsa-miR-409-5p, hsa-miR-421, hsa-miR-423-3p, hsa-miR-4264, hsa-miR-4267, hsa-miR-4271, hsa-miR-4278, hsa-miR-4295, hsa-miR-4323, hsa-miR-4423-5p, hsa-miR-4425, hsa-miR-4427, hsa-miR-4428, hsa-miR-4430, hsa-miR-4433a-3p, hsa-miR-4433b-3p, hsa-miR-4447, hsa-miR-4458, hsa-miR-4472, hsa-miR-4477a,
hsa-miR-4478, hsa-miR-449b-3p, hsa-miR-4500, hsa-miR-4502, hsa-miR-450b-3p, hsa-miR-4518, hsa-miR-4524b-3p, hsa-miR-4525, hsa-miR-4536-5p, hsa-miR-454-3p, hsa-miR-4640-5p, hsa-miR-4651, hsa-miR-4664-5p, hsa-miR-4665-5p, hsa-miR-4666b, hsa-miR-4668-3p, hsa-miR-4680-3p, hsa-miR-4683, hsa-miR-4700-3p, hsa-miR-4711-3p, hsa-miR-4713-3p, hsa-miR-4716-3p, hsa-miR-4716-5p, hsa-miR-4723-3p, hsa-miR-4723-5p,
hsa-miR-4725-3p, hsa-miR-4726-5p, hsa-miR-4738-5p, hsa-miR-4742-3p, hsa-miR-4747-5p, hsa-miR-4756-3p, hsa-miR-4760-3p, hsa-miR-4762-5p, hsa-miR-4793-5p, hsa-miR-4795-3p, hsa-miR-4797-3p, hsa-miR-4798-5p, hsa-miR-483-3p, hsa-miR-493-5p, hsa-miR-496, hsa-miR-5007-3p, hsa-miR-5010-5p, hsa-miR-504-3p, hsa-miR-5089-5p, hsa-miR-511-3p, hsa-miR-515-3p, hsa-miR-516a-3p, hsa-miR-516b-3p, hsa-miR-5186, hsa-miR-5187-3p,
hsa-miR-5190, hsa-miR-5196-3p, hsa-miR-5196-5p, hsa-miR-519d-3p, hsa-miR-519e-3p, hsa-miR-520a-5p, hsa-miR-520d-5p, hsa-miR-524-5p, hsa-miR-525-5p, hsa-miR-526b-5p, hsa-miR-543, hsa-miR-548at-5p, hsa-miR-548az-5p, hsa-miR-548t-5p, hsa-miR-550a-3-5p, hsa-miR-550a-5p, hsa-miR-5572, hsa-miR-5586-5p, hsa-miR-5587-5p, hsa-miR-5693, hsa-miR-574-5p, hsa-miR-600, hsa-miR-604, hsa-miR-605-5p, hsa-miR-6073,
hsa-miR-608, hsa-miR-6080, hsa-miR-609, hsa-miR-6124, hsa-miR-6131, hsa-miR-615-3p, hsa-miR-616-5p, hsa-miR-625-5p, hsa-miR-626, hsa-miR-632, hsa-miR-647, hsa-miR-648, hsa-miR-6501-5p, hsa-miR-6513-5p, hsa-miR-664a-3p, hsa-miR-665, hsa-miR-6715a-3p, hsa-miR-6728-3p, hsa-miR-6728-5p, hsa-miR-6731-5p, hsa-miR-6732-5p, hsa-miR-6737-5p, hsa-miR-6747-5p, hsa-miR-6756-5p, hsa-miR-6757-5p,
hsa-miR-6762-3p, hsa-miR-6766-5p, hsa-miR-6769a-3p, hsa-miR-6769b-3p, hsa-miR-6773-3p, hsa-miR-6777-3p, hsa-miR-6779-5p, hsa-miR-6780a-5p, hsa-miR-6780b-5p, hsa-miR-6782-3p, hsa-miR-6782-5p, hsa-miR-6788-5p, hsa-miR-6789-5p, hsa-miR-6794-5p, hsa-miR-6796-3p, hsa-miR-6798-5p, hsa-miR-6801-5p, hsa-miR-6804-5p, hsa-miR-6805-5p, hsa-miR-6812-5p, hsa-miR-6816-3p, hsa-miR-6819-5p, hsa-miR-6824-5p, hsa-miR-6825-5p, hsa-miR-6842-3p,
hsa-miR-6843-3p, hsa-miR-6847-3p, hsa-miR-6848-3p, hsa-miR-6854-5p, hsa-miR-6855-5p, hsa-miR-6865-3p, hsa-miR-6869-5p, hsa-miR-6870-5p, hsa-miR-6873-5p, hsa-miR-6875-5p, hsa-miR-6876-3p, hsa-miR-6878-5p, hsa-miR-6888-5p, hsa-miR-6894-5p, hsa-miR-6895-5p, hsa-miR-7106-5p, hsa-miR-7111-3p, hsa-miR-7111-5p, hsa-miR-7154-3p, hsa-miR-7162-5p, hsa-miR-744-3p, hsa-miR-744-5p, hsa-miR-764, hsa-miR-765, hsa-miR-766-5p,
hsa-miR-769-3p, hsa-miR-7844-5p, hsa-miR-7845-5p, hsa-miR-7847-3p, hsa-miR-7975, hsa-miR-8080, hsa-miR-8081, hsa-miR-8085, hsa-miR-8485, hsa-miR-875-3p, hsa-miR-887-5p, hsa-miR-92a-1-5p, hsa-miR-92a-2-5p, hsa-miR-92a-3p, hsa-miR-92b-3p, hsa-miR-93-3p, hsa-miR-93-5p, hsa-miR-98-5p, hsa-miR-99a-3p, hsa-miR-99b-3p

microRNA set: establishment of mitotic sister chromatid cohesion (GO:0034087)
